Organism: Mus musculus
Source: miEAA, TransmiR Transcription factors precursor

microRNAs (10):
- mmu-mir-136
- mmu-mir-3071
- mmu-mir-3088
- mmu-mir-432
- mmu-mir-434
- mmu-mir-499
- mmu-mir-615
- mmu-mir-6953
- mmu-mir-6954
- mmu-mir-6997

microRNA set: Plagl1
